# lymph vessel development (GO:0001945)

Organism: Rattus norvegicus
Source: miEAA, GO Annotations indirect mature

microRNAs (1):
- rno-miR-542-3p
